autoinducer AI-2 transmembrane transport
Bos taurus, Gene Ontology annotations

The process in which (2R,4S)-2-methyltetrahydrofuran-2,3,3,4-tetrol (autoinducer AI-2) is transported across a membrane. AI-2 is produced by prokaryotes and is believed to play a role in quorum sensing.

Identifier: GO:1905887
Synonyms: (2R,4S)-2-methyltetrahydrofuran-2,3,3,4-tetrol transmembrane transport; AI-2 transmembrane transport; autoinducer 2 transmembrane transport
Parent terms: is a polyol transmembrane transport
Aspect: biological process
Evidence codes: IBA biological aspect of ancestor

Genes annotated directly (1):
- TMEM245 (transmembrane protein 245): involved in, IBA
